ymdG iModulon
Escherichia coli K-12 MG1655, iModulonDB, dataset precise1k

Function: Unknown
Category: Uncharacterized
Method: independent component analysis of an RNA expression compendium
Expression variance explained: 0.05%

Member genes:
- ymdG (b4737): protein YmdG
